Organism: Drosophila melanogaster
Source: FlyEnrichr library GO Biological Process GeneRIF Predicted zscore
Set type: genes predicted for the term from their co-expression with genes already linked to it

Genes (72):
stmA, fwe, Pur-alpha, Alk, Ten-a, Octalpha2R, sNPF, CASK, Rbp, Appl, Rab3, 5-HT2B, unc-104, Lgr1, Syn, Pka-C1, Aplip1, fred, Nrx-1, gzl, rg, Cow, List, Nep3, Pdp1,
nSyb, mGluR, shi, tau, FMRFaR, Syt4, comt, Lar, Rbfox1, cmpy, Tob, Plc21C, Pde6, eIF4EHP, futsch, Ace, Cds, Schip1, rdgB, Nep1, Rtnl1, Shal, Oamb, Nlg2, Pdfr,
Gfrl, 5-HT1A, Nlg3, 2mit, Sema1a, jeb, tow, Rh7, Syt1, Sirt4, Hs3st-A, miple1, pre-mod(mdg4)-AD, Snap25, RabX4, Galphao, cpo, Irk2, pHCl-1, Actbeta, alphaSnap, dnc

Gene set: respiratory electron transport chain (GO:0022904)
